# ATF4 (activating transcription factor 4)

Organism: Homo sapiens
Source: ChEA3 tissue library, prostate
Content: genes co-expressed with the factor in samples of this tissue

Co-expressed genes (300):
CEBPG, RPL19, PCK2, CHAC1, PYCR1, NARS1, AARS1, OXLD1, FGF21, ADM2, ASNS, PSAT1, CUEDC2, RPS19BP1, RP11-408P14.1, PHGDH, DDIT3, ASNSP1, BEX2, MARS1, COPZ1, SNU13, EIF3D, MID1IP1, CDPF1,
RNF113A, HMBS, ECH1, HINT2, TIMM44, FAU, C19orf53, AIMP2, RPL27, RPL6, HNRNPL, EIF4EBP1, PPIB, MRPL12, FAM174C, DNAL4, LONP1, REEP4, RPL4, SMKR1, MTHFD2, R3HCC1, ERAL1, ZNF511, ALKBH2,
DDX49, SHMT2, GARS1, BANF1, UBXN1, SEPHS1, CLPP, COASY, MRPL38, APEX1, PSMC4, RSPH14, METTL26, RP11-111K18.1, TBL2, MRPL40, MORF4L2, NSMCE3, PYM1, SMARCB1, CIAO2B, MRPS26, SRSF9, GLOD4, MRPL16,
SIRT6, BUD31, YARS1, RBM4, HAX1, RPL36A, TRAF4, SNRPB, GAGE12F, GAGE12G, SMIM45, CDK2AP2, AIP, TSFM, COQ9, PDCD5, MKS1, CCAR2, MRPL18, GHITM, GOT1, MRPL24, PYCR2, AC068831.17, MIS12,
TALDO1, ZNF524, MRPL49, PAM16, FBL, MRPL54, ENOPH1, HNRNPF, SDHAF1, RPL7A, ZNF32, SGTA, NECAB2, SNRPD3, XRCC6, SNAPC2, COX6B1, DDX28, RPS14, R3HDM4, SSNA1, XPOT, TLE6, MRPL45, ACOT1,
ATP5F1C, NIPSNAP1, NT5C3B, RPL29, UQCC4, TCEA1, TSSK6, RPP25L, CDIPTOSP, RPL23, NHP2, BTF3, UBB, CHCHD2, HSPA8P13, RAD23A, EIF2AK1, RACK1, ATP5MC2, ASCC2, TMEM208, FKBP8, TARS1, PRPF19, SEC61B,
POLDIP3, NACA, KARS1, NDUFA8, TPRA1, NDUFA7, ARF5, BACC1, RP11-178C3.1, EIF4EBP3, NDUFS3, VMO1, SF3A2, RFXANK, RSL24D1, PIH1D1, MRPS18B, YTHDF1, SAP18, PAXX, KANSL2, SARS1, EIF2S2, CHMP2A, REXO4,
POP7, SLC1A5, SURF1, PTGES2, SAT2, FASTK, UBA52, TMEM147, YIF1B, CCDC106, PEX12, PFDN6, C11orf98, AARSD1, PES1, RPS2, MRPL17, FARSA, SCO2, MAGEF1, MACROD1, DAXX, ECI1, CHMP5, ABHD8,
MRPL51, YJU2, FAM50A, TBCA, DOLPP1, TSSK1A, EID2, MLF2, WRNIP1, RPL3, PSENEN, SRP68, LSM4, PSMD13, EEF1A1, GMPR2, SYCE2, VCY, VCY1B, ATP6V1F, CBX8, COX4I1, RPLP0, SOD1, ZNF232,
EMD, MYDGF, RPL8, CLDN7, SEPHS2, IL25, HNRNPK, RBX1, EMC9, ZCCHC3, EMC6, MEPCE, EIF4H, SSR4, SNRPC, LMAN2, RPA1, PSMD3, NOP2, TRIB3, PPIA, RNF208, GSS, GGCT, PSMA4,
COPS7A, SUMO2, RNF167, MRM2, RPS15A, LRRC75A, UQCR11, RPS18, PQBP1, FKBP10, RBM42, COX6A1, YDJC, TMEM106C, SMN2, PNMA6A, ZMYND19, MRPL21, RPL24, SENP3, YIF1A, DPP7, TK1, POLR2I, NDUFB11,
ATP5MF, MRM3, COMT, CHCHD10, PSMD10, RPL41, BRME1, DPM2, MRPL32, TMEM203, PSMD8, HDDC3, TP53TG3C, TEDC2, RUVBL1, FLYWCH2, RPS6, SLC25A10, RMDN3, ZNHIT2, KCTD5, MB, RPL10A, YARS2, CALR
